Organism: Drosophila melanogaster
Source: Alliance of Genome Resources disease annotations
Evidence codes: IEA electronic annotation

Associated genes (1):
- Scgbeta (Sarcoglycan beta): implicated via orthology, IEA based on SGCB (Hsa), Sgcb (Mmu)

Disease: autosomal recessive limb-girdle muscular dystrophy type 2E
An autosomal recessive limb-girdle muscular dystrophy that has material basis in homozygous or compound heterozygous mutation in the gene encoding beta-sarcoglycan (SGCB) on chromosome 4q12.
Identifier: DOID:0110279
Synonyms: autosomal recessive limb-girdle muscular dystrophy 4; beta-sarcoglycan limb-girdle muscular dystrophy; beta-sarcoglycanopathy; LGMD2E; LGMDR4; limb-girdle muscular dystrophy due to beta-sarcoglycan deficiency
Parent terms: is a autosomal recessive limb-girdle muscular dystrophy
